hsa-miR-3663-3p
Homo sapiens, Harmonizome dataset TargetScan Predicted Conserved microRNA Targets

Link: http://www.targetscan.org/cgi-bin/targetscan/vert_70/targetscan.cgi?mirg=hsa-miR-3663-3p
Set type: microRNA
Association: target gene-microRNA associations predicted using conserved miRNA seed sequences
Measurement: association by computational motif search

Genes (333):
BEST2, TRIM26, COL22A1, PDPN, NDE1, ZKSCAN3, FAM124A, TBC1D7, RASSF4, TRIM37, YPEL2, P3H4, TKT, CD151, ZKSCAN4, ZNF783, ADA, CMPK1, CASP2, RUSC2, SLC16A1, RAB5A, CHL1, TUBB2A, COL4A4,
PRSS50, PPP1R13B, SMYD1, FGFBP3, CDKN1A, AK1, POLE3, DNMT3B, TRPC3, SEC24D, RIMKLB, OSBPL11, TMEM117, ADAMTS2, YY1, SFXN1, LENG9, COL11A1, FKBP1B, FBXO10, THAP5, LAMTOR1, TRPV4, GALK1, GABRE,
CHSY1, RIC3, AMPD3, NFKB1, SPPL2B, LRRC59, VIPAS39, PATZ1, ERRFI1, ZFP36, COX10, RNF214, UBIAD1, CACNA2D2, MAPK10, ZNF2, INO80D, SLC25A13, STEAP3, TMTC3, CCDC43, HPS1, ZCCHC17, LRFN4, RGS4,
PIAS4, CCDC8, SH3BP5L, HR, MLXIP, FREM2, SNRK, LTBR, PTPN1, KCTD15, ASIC4, GID4, PHKG2, TMEM86A, PDAP1, C1QTNF6, TMX3, DTX4, CLVS1, SEMA6B, RAB11FIP4, WSCD2, MAML1, SRGAP1, ZNF384,
RNF138, RTL10, KLHL18, KDM6B, SIPA1L2, SBNO2, TCOF1, SLC44A5, ZFP91, GRPEL2, TMEM169, AHSG, POGLUT2, FAM13B, IL10RB, PHLDB3, RAB14, CTDSPL2, MXD1, CDC42SE1, CHIC2, NID1, RAB40C, SORCS1, DLG5,
B3GNT5, GXYLT2, LEPROTL1, R3HDM4, PPM1E, PRICKLE2, ANKS6, ST6GAL1, ADAM12, SH3GL1, PLA2G2D, KCNMA1, PPP1R14C, MEF2D, DIABLO, TUBB2B, GDF11, ARK2C, GNB4, CRYBG1, ADCY9, TGFB2, PLEKHF2, MEX3A, ZCCHC3,
DIP2B, ATP2B2, HCN4, ZNF385C, NNAT, TET2, DDX46, BTG2, FGF11, BCL11B, ANK3, MMP24, COL24A1, FABP3, RFX7, RAP2A, CDC42, PPP2R2C, STRN3, ADAMTS18, BMP1, MATCAP1, PRRT4, XRN1, ELN,
FNDC4, ALS2, MTX3, PCGF5, UNK, XYLT1, FRMD4B, NPLOC4, SSH2, FSCN1, OTUD1, FAM110D, DUSP2, HAPSTR1, ATXN1L, TENT5C, KIRREL1, SLC25A53, KLHDC3, UBXN2B, ATG2B, DCLK2, TMEM151B, NKIRAS2, ARNT,
LPO, IQSEC2, DCAF7, NUFIP2, SEMA4G, IMPDH1, ARRB1, NCOA3, SIAH3, SNCA, CALCR, NOL4L, RPS6KA3, TMEM259, CACNA1E, TMEM266, TSPAN4, ZNF507, ZNF609, NCOR2, HMGB2, SET, RASSF8, FAM53C, UHMK1,
CTNND1, ADCYAP1R1, KBTBD8, NLGN3, CDK13, EN1, SNTB1, CCN4, ZBTB40, SLC22A23, ZER1, ZBTB10, STXBP5L, AMFR, VCL, APOA5, CREBRF, AHCYL2, NDRG4, LRRC8A, TMEM255A, DEF8, TMED10, TSHZ3, NACC2,
KIF21B, CIBAR2, NUCKS1, HECTD4, DUSP4, HDAC7, NHSL3, MARK2, SLITRK4, KIF21A, MINAR1, ORC2, SBNO1, CPEB3, CSGALNACT1, ZBTB7B, PCSK7, BCORL1, SZRD1, HIP1, OSBP2, DNAJB12, CREB1, LMX1B, FXR2,
CCDC71L, ANTXR2, TBC1D9B, SLC68A1, ATRN, KLHL28, C21orf91, EVI5L, ELL2, ATP9A, MAP2K4, TEAD1, SOBP, LCOR, SLC31A1, SLC7A6, RAB11A, SOCS7, ANK1, TMEM198, PAN3, ZFX, RAP1GAP2, AK4, FNIP1,
LSAMP, SCAI, SPRY3, BRD3, EPHA10, TMEM127, ZDHHC9, GATAD2B, TRAF3, DCLK1, AGAP2, PLXDC1, ZKSCAN2, SRC, PURA, RBM15B, TUB, CDK6, ATOH8, ADAMTS17, RAPH1, MGAT4A, RUNX1T1, B4GALT1, RBSN,
SOX12, RNF44, RNF41, EPB41L1, RORA, ZCCHC24, ALPK3, IGF2
